Familial lipoprotein lipase deficiency
Homo sapiens, Orphanet rare diseases and associated genes

Identifier: ORPHA:309015
Parent terms: is a Familial chylomicronemia syndrome

Associated genes (1):
- LPL (lipoprotein lipase): disease-causing germline mutation(s) (loss of function), PMID:24589565
